Organism: Homo sapiens
Source: Gene Ontology annotations
Aspect: cellular component
Evidence codes: IBA biological aspect of ancestor; IDA direct assay; IEA electronic annotation; IPI physical interaction; ISS sequence or structural similarity; NAS non-traceable author statement; TAS traceable author statement

Genes annotated directly (9):
- EPS8 (EGFR pathway substrate 8, signaling adaptor): part of, IEA
- GRIN1: part of, IDA PMID:10480938; IDA PMID:17047094; TAS PMID:17526495; IDA PMID:26875626; 11 more
- GRIN2A: part of, IDA PMID:10480938; TAS PMID:17526495; IDA PMID:26875626; IDA PMID:28095420; 3 more
- GRIN2B: part of, IDA PMID:10480938; IDA PMID:17047094; TAS PMID:17526495; IDA PMID:26875626; 5 more
- GRIN2C: part of, TAS PMID:17526495; IDA PMID:26875626; IDA PMID:26919761; IPI PMID:36309015; 3 more
- GRIN2D: part of, TAS PMID:17526495; IDA PMID:26875626; IDA PMID:26919761; IDA PMID:36309015; 2 more
- GRIN3A: part of, IDA PMID:17997397; IEA
- GRIN3B: part of, NAS PMID:11735224; IEA; ISS PMID:11735224
- PTK2B (protein tyrosine kinase 2 beta): part of, ISS

GO term: NMDA selective glutamate receptor complex
An assembly of four or five subunits which form a structure with an extracellular N-terminus and a large loop that together form the ligand binding domain. The C-terminus is intracellular. The ionotropic glutamate receptor complex itself acts as a ligand gated ion channel; on binding glutamate, charged ions pass through a channel in the center of the receptor complex. NMDA receptors are composed of assemblies of NR1 subunits (Figure 3) and NR2 subunits, which can be one of four separate gene products (NR2A-D). Expression of both subunits are required to form functional channels. The glutamate binding domain is formed at the junction of NR1 and NR2 subunits. NMDA receptors are permeable to calcium ions as well as being permeable to other ions. Thus NMDA receptor activation leads to a calcium influx into the post-synaptic cells, a signal thought to be crucial for the induction of NMDA-receptor dependent LTP and LTD.
Identifier: GO:0017146
Synonyms: N-methyl-D-aspartate selective glutamate receptor complex; NMDA-selective glutamate receptor
Parent terms: is a ionotropic glutamate receptor complex
